Organism: Drosophila melanogaster
Source: FlyEnrichr library GO Biological Process GeneRIF Predicted zscore
Set type: genes predicted for the term from their co-expression with genes already linked to it

Genes (51):
kuz, Apc, Pvr, RasGAP1, Lrrk, Gprk2, disp, Khc-73, alpha-Spec, PlexA, flfl, Snap24, kug, aPKC, unc-13, Srrm1, Sulf1, Asx, trio, Stat92E, mon2, Dab, AP-2alpha, DIP2, Ada2a,
Slik, EcR, sli, ct, pyd, mbc, Snup, Dhc64C, Ret, mys, shn, l(2)gd1, unc-5, Mctp, CalpA, Bruce, spen, TyrRII, Dscam1, shot, tay, spg, Patronin, puc, cno,
Dark

Gene set: sensory perception of pain (GO:0019233)
